PD139595
Homo sapiens, Probes & Drugs

Targets (4):
- TGM2 (transglutaminase 2): biochemical pActivity 7.16
- TGM3 (transglutaminase 3): covalent
- F13A1 (coagulation factor XIII A chain): covalent
- TGM1 (transglutaminase 1): biochemical pActivity 5.29
